post-embryonic forelimb morphogenesis
Sus scrofa, Gene Ontology annotations

The process, occurring after embryonic development, by which the anatomical structures of the forelimb are generated and organized. The forelimbs are the front limbs of an organism.

Identifier: GO:0035128
Parent terms: is a post-embryonic limb morphogenesis; is a forelimb morphogenesis
Aspect: biological process
Evidence codes: IEA electronic annotation

Genes annotated directly (1):
- VPS54 (VPS54 subunit of GARP complex): involved in, IEA
